NONHSAG034905
Homo sapiens, miEAA, NPInter precursor

microRNAs (5):
hsa-mir-448 hsa-mir-421 hsa-mir-6766 hsa-mir-6807 hsa-mir-216b
